# lft1

Organism: Danio rerio
Source: FishEnrichr library GO Biological Process 2018
Set type: genes annotated to a Gene Ontology biological process

Genes (53):
acvr1l aldh1a2 arl6 atp1a1a atp1a2a atp6ap1b bbs4 bbs7 bmpr2a bmpr2b ccsapb cep70 cfap298 dand5 dharma dmrt2a dmrt2b dnaaf19 enc3 exoc5 fgfr2 fibpb fzd2 gmnn gpr161b
ift70 ift88 ippk itgb1b lamb1a mkks ndr1 ndr2 nek8 nog3 nudc pkd2 rock2b rpgrb slc8a4a smad5 smarcd3b sox17 sox32 ssx2ipa stk36 tdgf1 trib3 tsc1a ttc39c
ubxn10 ugdh zic3
